# LAMA84-haematopoietic and lymphoid tissue

Organism: Homo sapiens
Source: Enrichr library Achilles fitness
Set type: genes whose shRNA knockdown changes the fitness of a cancer cell line more than in other lines
Resource: http://www.broadinstitute.org/achilles

Fitness increased (225):
CNGA3, LANCL2, AGBL3, EFHC1, CAMK1D, UBE2D3, MORC3, HMSD, RAX2, LY75, FNDC3B, SRPRB, P2RY8, MAN1A2, RNF113A, PCSK6, GFPT2, PIK3CD, ITGB4, MXD3, KLHL9, CALML4, BRD8, ZCCHC3, GTF2IRD2,
SMC1A, H4C14, GPR31, PCDHGB3, KIF16B, BMP7, CCDC169-SOHLH2, KLK1, CLDN14, RPP25, SLC37A1, ADGRD2, SLC17A2, PI4KAP2, FZD9, ELMO3, SGCB, EZR, CYP21A2, RACGAP1, CALML3, HRK, VTI1A, RGL4, HK3,
ARID1B, FERMT1, GATA4, CYP11A1, PPFIBP1, EYS, SYT9, HNRNPA0, LMO1, APOA5, MMP23B, FZD8, SLC12A5, KCNA6, RNF217, CACNA1F, SLC7A2, HIF1A, MLC1, SOX30, ZNF345, MMP23A, INSM2, PDCD1, IL10RB,
LAMP1, CD209, ALDH1B1, DYNLT3, GALNS, OXSM, INSM1, AUP1, PTGER1, NECTIN2, GPR143, ARHGAP39, ERCC1, LRP12, RNF138, SLC16A5, ACCS, SLC16A7, OR12D3, KRT6A, ITGA4, IL25, OGFOD2, PCDHGA5, CHRNB2,
CBR3, CX3CR1, PLCH1, SLC22A12, SCRT1, ZRANB2, EPM2A, SKAP1, AMPD3, RASAL1, SUCLG2, NUP107, LYPLA1, ABCC13, F11R, FCGR1A, CX3CL1, PLCD3, PPP2R3A, FGF13, RNASE6, GTF2IRD2B, OLIG3, CACNA2D2, UBXN6,
OR2S2, UROD, FGFR1, CYP4A22, LRP3, APLP1, AGPAT2, HS6ST3, NPTN, TMED3, IL1R1, GPX1, TTLL4, SOHLH2, RGR, CHRM4, GTPBP3, IFT27, SEMA3D, MNT, H4C13, TXNDC8, SLA2, EDN1, MYCBP2,
PDE6B, IL1B, COX8A, SYT1, ADGRE3, SP3, SYT3, CYP2C9, WT1, CCR7, GALNT13, SMAD2, MTG2, PRG3, BCL2L10, CLSTN2, SYCP2L, LRSAM1, ADORA1, ITPR3, RPGR, CSF1, FLNB, SDS, LOC390705,
PPM1D, SPDEF, HOXD11, NUDT13, SMPD1, CYP17A1, CTDSP1, GRK7, PON2, SLCO2A1, ZNF610, POFUT4, FGF21, GTF2IRD2P1, SOHLH1, RAB43, ZNF800, TRIM45, SGPP1, POLG2, SMPDL3B, MED28, TRIM36, BACH2, PPP2R3B,
CCNL1, SLITRK5, RNASEH2A, CTRL, CTNNB1, PCDHB9, PEX1, USP18, TMED2, ZNF571, TRIM33, ITGB3BP, OR3A2, PSMD5, PCCA, PI4KAP1, SPSB1, DNASE1L2, PRKCQ, H4C15, ZNF521, PTGR2, NCOA2, IQGAP2, ARHGAP24

Fitness decreased (251):
TPO, CTR9, IMPDH2, PMPCB, DHX30, PKM, SRRT, LTB4R, FCGR2C, HDAC7, PDCL, WNK1, CBFB, MVD, ILF3, SUPT16H, POLR2C, TRNT1, PABPN1, ZBTB16, LOC389906, PPP4R1, GEMIN2, SMARCB1, EIF3F,
PSMC5, ISCU, EBNA1BP2, AHCY, LIMK2, CDK19, ZNF236, NAA10, NUP205, PSMB7, CCDC146, NCBP2, CSE1L, FN3K, ABL1, LEO1, EIF4E, CHST12, SNRPD1, ZNF658B, SRSF7, ZNF766, TAF10, DDX41, INA,
ATCAY, PPP2R2A, STAT5B, PTPA, PURA, BPY2, OGDH, SERPINA6, VARS1, RBBP4, SHLD2P3, ADGRE5, POM121C, OSGEP, TACC3, PSMA4, PSMA2, TPST2, PSMB6, KRTAP23-1, CRYBB2, SNX29, PLPP4, MPO, C8A,
NAPG, WBP11, ZC3H18, ZFP36L2, FRAT1, PIP5KL1, ESPL1, SELE, HUWE1, POM121, PSMD1, TRIM23, TGIF2, SF3B4, BPY2B, CKAP5, NUB1, CTPS2, POLR2F, HSPD1, EMSY, SMARCA4, HSD17B10, GLRX2, USP5,
SRSF3, AHCYL1, DIO2, NIFK, CDK13, RPS6, FRK, H2AC17, OGT, IFNA8, EHMT1, LOC729162, RAB15, ACTL6A, CAD, KDM1A, EIF4G1, DARS1, SHLD2P1, EZH2, MAX, MED19, HNRNPA1L2, NAA38, SF3B2,
HNRNPL, GAK, DDX6, ZNF658, PSMC2, LOC441528, OR1N2, PSMA7, BCR, STEAP3, NUP153, DDX5, SLC16A6, SHC1, ZNF227, SHLD2, PSMC4, GDPD2, AP2M1, HLA-DQA1, CLCNKB, TCF3, TAS1R2, POLR2A, ENSA,
QARS, EIF5AL1, MIF, BCL2L1, PCDHA6, PEDS1, UBE3A, CARS1, ADSS2, PSMC1, ZEB2, CCL19, DLST, CALML5, SSRP1, NUP155, RBMXL1, HNRNPA1P10, UTP4, GSAP, RRM2, BARHL1, NUTF2, TXN, NRF1,
MLKL, METAP2, TFAP4, HNRNPA1, JADE1, SMU1, EIF6, TAF3, SEM1, FOXA3, ZNF281, NUP93, UBTF, PRPF38A, CUL3, TFCP2L1, MYO1A, DDX27, RUVBL1, SOS1, RANBP2, NAMPT, POLE, ATIC, NUP98,
ZNF566, NELFE, PBX2, SNRPF, KISS1R, CWC22, RNPS1, PTPN11, GLS, PSMD2, PAICS, FDPS, SNRPB, RBMX, WWTR1, TOMM40, HNRNPK, MAP3K8, TARDBP, CFD, POLR2J4, RAN, CDC5L, CXCL2, BPY2C,
POLR2K, SYNCRIP, STX4, COTL1, NT5M, MYB, ABCB7, YPEL2, IARS2, PTRH2, NUAK1, MED12, CBFA2T3, PRPF6, PTGR1, EIF2S2, PARP8, RBM8A, FMNL1, ME2, PNPT1, TRPM5, PPP4C, UBR5, MTHFD1,
SPI1
